Organism: Xenopus laevis
Source: Xenbase phenotype annotations

Genes whose perturbation gives this phenotype (6):
- atp6v0c.L (ATPase, H+ transporting, lysosomal 16kDa, V0 subunit c L homeolog): mRNA injection PMID:21761475
- atp6v0c.S (ATPase, H+ transporting, lysosomal 16kDa, V0 subunit c S homeolog): mRNA injection PMID:21761475
- nog.L (noggin L homeolog): mRNA injection PMID:26973133
- nog.S (noggin S homeolog): mRNA injection PMID:26973133
- sox21.L (SRY-box 21 L homeolog): mRNA injection PMID:39054872
- sox21.S (SRY-box 21 S homeolog): mRNA injection PMID:39054872

Phenotype: increased size of the eye
An increase in the size of the eye.
Identifier: XPO:0103376
Synonyms: enlarged eye
